# PMC10119310-41598 2023 33059 MOESM4 ESM.xlsx-KEGG-geneset-MAPK10 MAPK10

Organism: Homo sapiens
Source: Enrichr library Rummagene kinases
Set type: gene sets mined from supplementary tables of open-access papers
Resource: https://rummagene.com/

Genes (93):
ACSL5, ACTB, ACTC1, ADCY6, ADCY9, ADH7, ALDOA, AMH, ATP5F1D, ATP5MC2, ATP6V0D2, ATP6V1E1, BDKRB1, CACNA2D4, CACNG4, CAMK4, CCND2, CCNE2, CD40, CD44, CDC42, CDC6, CDKN2A, CDKN2B, CRK,
CYP3A43, CYP3A5, DCPS, DDX23, EGFR, FABP5, FABP5P3, FBXW11, FGF1, GNPAT, GUCY1A2, H2AC12, HCK, HLA-DRB1, HLA-DRB3, HLA-DRB4, HLA-DRB5, HSP90B1, HSP90B2P, IGSF5, IL1B, ITGA10, KLRC2, KLRC4, KRAS,
L1CAM, LAMA5, LRRC4C, MAPK14, MGRN1, MYH2, OCLN, ODC1, OR2H1, PDGFC, PI4KA, PIK3C2G, PIK3CA, PIK3R2, PIK3R3, PIK3R5, PLA2G2C, PLCB3, PLCG2, POLR3A, PRIM2, RALA, RPS27L, SEC61A1, SERPINE1,
SGCA, SGCG, SLC18A1, SYK, TAAR6, TAB2, TGFB2, TP53, TRAF2, UGT1A3, UGT1A4, UGT1A5, UPB1, VEGFA, VWF, WNT16, YWHAH, YWHAZ

Study: PMC10119310
